microRNA set: MTATP8P1
Species: Homo sapiens
Database: miEAA, NPInter mature

microRNAs (12):
hsa-miR-9-5p hsa-miR-135b-5p hsa-miR-4319 hsa-miR-655-3p hsa-miR-299-3p hsa-miR-125b-5p hsa-miR-331-3p hsa-miR-4500 hsa-miR-4458 hsa-miR-196b-3p hsa-miR-374c-5p hsa-miR-125a-3p
